platelet-type bleeding disorder 3
Rattus norvegicus, Rat Genome Database disease ontology annotations

A blood platelet disease characterized by enhanced binding of von Willebrand factor by the platelet glycoprotein Ib receptor complex that has material basis in mutation in the GP1BA gene on chromosome 17p13.2.

Identifier: DOID:0111056
Synonyms: BDPLT3; pseudo-Von Willebrand disease; PT-VWD; Von Willebrand disease, platelet type; VWDP
Parent terms: is a autosomal dominant disease; is a von Willebrand's disease; is a Inherited Blood Coagulation Disease
Evidence codes: ISO sequence orthology

Genes annotated directly (1):
- Gp1ba (glycoprotein Ib platelet subunit alpha): ISO from CTD; ISO from OMIM; ISO from ClinVar PMID:10089893; 3 more
